GO term: biliverdin reductase [NAD(P)H] activity
Species: Sus scrofa
Database: Gene Ontology annotations
Description: Catalysis of the reaction: bilirubin IXalpha + NAD(P)+ = biliverdin IXalpha + NAD(P)H + H+.
Identifier: GO:0004074
Synonyms: biliverdin reductase [NAD(P)+] activity
Parent terms: is a oxidoreductase activity, acting on the CH-CH group of donors, NAD or NADP as acceptor
Child terms with annotated genes: biliberdin reductase (NADH) activity (1)
Aspect: molecular function
Evidence codes: IBA biological aspect of ancestor; IEA electronic annotation

Genes annotated directly (2):
- BLVRB (biliverdin reductase B): enables, IBA; IEA
- BLVRA (biliverdin reductase A): enables, IEA; IBA
